Organism: Homo sapiens
Source: Enrichr library huMAP
Set type: proteins that physically interact with the named protein or belong to its complex
Resource: http://proteincomplexes.org/

Genes (51):
XRN2 BRIX1 NOP16 DDX24 PES1 NSA2 DKC1 NKRF ZC3H8 DHX30 GZF1 TTF1 RRP1B CCDC86 DDX10 RSL1D1 NIP7 KRI1 NOP53 GNL3 DDX31 FTSJ3 RPL15 RRP8 EBNA1BP2
HP1BP3 GNL2 CCDC137 RPS13 PPAN GTPBP4 ZNF629 ZNF771 SURF6 RBM28 MPHOSPH10 CEBPZ ZC3HAV1 RBM34 DDX21 LYAR WDR12 RPL26L1 NOC2L ZNF512 MYBBP1A NIFK DDX56 REXO4 STAU1
SRRM1

Gene set: DDX54
